Organism: Homo sapiens
Source: Rat Genome Database disease ontology annotations
Evidence codes: EXP inferred from experiment; IAGP association of genotype and phenotype

Genes annotated directly (2):
- PHGDH (phosphoglycerate dehydrogenase): EXP from CTD; IAGP from ClinVar; IAGP from OMIM; 7 more
- PSAT1 (phosphoserine aminotransferase 1): EXP from CTD

Disease: Neu-Laxova syndrome 1
A serine deficiency that is characterized by multiple fatal malformations including ichthyosis, microcephaly, central nervous system abnormalities, limb deformities, intrauterine growth restriction, proptosis, anasarca, and micrognathia, and has material basis in autosomal recessive inheritance of mutation in the PHGDH gene on chromosome 1p12, causing issues producing the amino acid serine.
Identifier: DOID:0080076
Parent terms: is a serine deficiency; is a microcephaly; is a ichthyosis; is a Fetal Growth Retardation; is a Congenital Limb Deformities; is a Multiple Abnormalities
